Gene set: ribosome (GO:0005840)
Species: Caenorhabditis elegans
Database: WormEnrichr library GO Cellular Component AutoRIF
Set type: genes linked to the term through PubMed papers that mention both

Genes (48):
- rpoa-2 (DNA-directed RNA polymerase I subunit RPA2 homolog)
- nrde-3 (Nuclear RNAi defective-3 protein)
- gld-1 (Female germline-specific tumor suppressor gld-1)
- pha-4 (Defective pharyngeal development protein 4)
- cep-1 (Transcription factor cep-1)
- pdi-2 (Protein disulfide-isomerase 2)
- fpn-1.1 (Solute carrier family 40 member)
- eral-1 (GTPase Era, mitochondrial)
- egl-1 (Programmed cell death activator egl-1)
- ife-5 (Eukaryotic translation initiation factor 4E-5)
- mab-3 (Protein male abnormal 3)
- daf-16 (Forkhead box protein O)
- sek-1 (Dual specificity mitogen-activated protein kinase kinase sek-1)
- ani-2 (Anillin-like protein 2)
- lin-35 (Retinoblastoma-like protein homolog lin-35)
- fasn-1 (Fatty acid synthase)
- asp-6 (Aspartic protease 6)
- dnj-11 (DnaJ homolog subfamily C member 2)
- rab-7 (Ras-related protein Rab-7a)
- nog-1 (Nucleolar GTP-binding protein 1)
- ima-3 (Importin subunit alpha-3)
- ifg-1 (MIF4G domain-containing protein)
- rnp-3 (RRM domain-containing protein)
- ced-13 (uncharacterized protein)
- gld-2 (Poly(A) RNA polymerase gld-2;polynucleotide adenylyltransferase)
- dao-5 (Nucleolar protein dao-5)
- elc-2 (Elongin-C)
- chhy-1 (Chondroitin hydrolase)
- pod-2 (acetyl-CoA carboxylase;biotin carboxylase)
- ife-1 (Eukaryotic translation initiation factor 4E-1;eIF-4F 25 kDa subunit)
- mab-10 (NAB transcription cofactor mab-10)
- egl-45 (Eukaryotic translation initiation factor 3 subunit A)
- eftu-2 (Tr-type G domain-containing protein)
- lig-4 (DNA ligase IV)
- vhl-1 (von Hippel-Lindau tumor suppressor homolog)
- pro-2 (Nucleolar complex protein 2 homolog)
- vab-1 (Ephrin receptor 1)
- daf-2 (Insulin-like receptor subunit beta;Protein kinase domain-containing protein;receptor protein-tyrosine kinase)
- ced-9 (Apoptosis regulator ced-9)
- C27D9.1 (F-box domain-containing protein)
- dmd-3 (Doublesex- and mab-3-related transcription factor dmd-3)
- mrpl-36 (Ribosomal protein)
- vpr-1 (Major sperm protein)
- rsks-1 (Ribosomal protein S6 kinase beta)
- iars-1 (Isoleucine--tRNA ligase, cytoplasmic)
- gld-4 (Poly(A) RNA polymerase gld-4)
- ncl-1 (B box-type domain-containing protein;B-box type zinc finger protein ncl-1;RING-type E3 ubiquitin transferase)
- tcer-1 (Transcription elongation regulator 1;WW domain-containing protein)
